Set: s100a4
Organism: Homo sapiens
Source: Harmonizome dataset GeneRIF Biological Term Annotations
Set type: biological term
Association: gene-biological term associations from literature-supported statements describing functions of genes
Measurement: association by literature curation
S100 calcium binding protein A4. The protein encoded by this gene is a member of the S100 family of proteins containing 2 EF-hand calcium-binding motifs. S100 proteins are localized in the cytoplasm and/or nucleus of a wide range of cells, and involved in the regulation of a number of cellular processes such as cell cycle progression and differentiation. S100 genes include at least 13 members which are located as a cluster on chromosome 1q21. This protein may function in motility, invasion, and tubulin polymerization. Chromosomal rearrangements and altered expression of this gene have been implicated in tumor metastasis. Multiple alternatively spliced variants, encoding the same protein, have been identified. [provided by RefSeq, Jul 2008] (NCBI Entrez Gene Database, 6275)

Genes (77):
MMP2, HSPA1A, AGR2, CAPG, STAT3, JAK3, S100A9, MYB, SRC, METAP2, CXCR4, AGER, NOTCH1, S100A14, ITGA6, TGFB1, ITGAV, S100A2, S100A11, PPFIBP1, S100B, SMAD3, BNIP3, FST, MDM2,
S100A12, CDH3, PDLIM4, IL7, ZEB1, SRXN1, MMP9, PROM1, TP53, SAA1, IGF2BP3, MAPK1, IDO1, CDKN1A, RPS12, S100P, CD24, VEGFA, GPR39, PGLYRP1, S100A6, SDC1, IL1B, SNAI2, MMP13,
ANXA2, NFKB1, CLIC4, RTKN, NFE2L2, CDH1, ENG, BMP2, S100A4, NFAT5, MIR155, IL10, MAPK3, S100A1, SAA3P, HMOX1, BTRC, INSL3, NKX2-2, FOS, SNAI1, LAMTOR5, ERBB2, MYH9, BCL2,
ITGA5, RLN1
